Organism: Schizosaccharomyces pombe
Source: PomBase single-locus phenotype annotations

Genes whose perturbation gives this phenotype (1):
- rsv1 (DNA-binding transcription repressor Rsv1): rsv1delta (deletion, cell growth assay) PMID:9372444

Phenotype: normal viability upon phosphate starvation
A cell population phenotype in which a normal proportion of cells in the population remains viable under conditions of phosphate starvation.
Identifier: FYPO:0006565
Synonyms: normal cell population viability upon phosphate starvation
Parent terms: is a normal phenotype; is a cell population viability
